# GCUCUGC

Organism: Gallus gallus
Source: miEAA, miRBase Seed family mature

microRNAs (2):
gga-miR-1684a-5p gga-miR-1745
